inhibition of non-skeletal tissue mineralization
Mus musculus, Gene Ontology annotations

A homeostatic process involved in the maintenance of non-mineral tissue, by preventing mineralization of non-skeletal tissue.

Identifier: GO:0140928
Parent terms: is a tissue homeostasis
Aspect: biological process
Evidence codes: IDA direct assay; IGI genetic interaction; IMP mutant phenotype; ISO sequence orthology

Genes annotated directly (9):
- Abcc6 (ATP-binding cassette, sub-family C member 6): involved in, IGI with Abcc6 (occurs in metanephros) PMID:24732453; IGI with Enpp1 (occurs in metanephros) PMID:24732453; IMP (occurs in metanephros) PMID:24732453; IMP (occurs in connective tissue) PMID:28652107
- Ada (adenosine deaminase): involved in, ISO PMID:25644539
- Adora1 (adenosine A1 receptor): involved in, ISO PMID:25644539
- Adora2a (adenosine A2a receptor): involved in, ISO PMID:25644539
- Alpl (alkaline phosphatase, liver/bone/kidney): involved in, IDA PMID:21490328; IMP PMID:21490328
- Ank (progressive ankylosis): involved in, IMP (occurs in aortic smooth muscle cell) PMID:15625282; IDA PMID:21490328; IMP PMID:21490328
- Atf1 (activating transcription factor 1): involved in, ISO PMID:25644539
- Creb1 (cAMP responsive element binding protein 1): involved in, ISO PMID:25644539
- Enpp1 (ectonucleotide pyrophosphatase/phosphodiesterase 1): involved in, IMP (occurs in aortic smooth muscle cell) PMID:15625282; IDA PMID:21490328; IMP PMID:21490328; IMP PMID:23798568; 13 more
